Fibrous Meningioma
Homo sapiens, Harmonizome dataset DisGeNET Gene-Disease Associations

Link: https://www.disgenet.org/browser/0/1/0/C0334606
Set type: disease
Association: gene-disease associations curated from genetic association studies
Measurement: genetic association by data aggregation from genome-wide association and other genetic association studies

Genes (15):
AKT1, ALAD, BAP1, CST3, CSTB, CTSL, DMD, EGFL6, HES1, MLLT10, NF2, PGR, PTEN, RAMP1, SMO
